Organism: Caenorhabditis elegans
Source: GTRD 18.06
Method: at least one ChIP-seq meta-cluster of the factor in the promoter, -1000 to +100 bp from the transcription start site

Bound genes (105):
21ur-12556 21ur-9360 atx-2 bag-1 C04A11.t1 C05D2.16 C05D2.17 C06A1.9 C10C6.8 C33G3.12 C33G3.t2 C41C4.11 C41C4.15 C41C4.9 C46C2.12 C51F7.3 C51F7.4 C53B7.8 cdc-48.1 chst-1 cnk-1 ecps-1 egg-5 egl-30 F30H5.4
F42A6.6 F46F11.7 F47G4.9 F52C9.10 F52C9.t1 F55A11.10 F55A11.11 F55A11.13 F56G4.6 F58G1.11 gpa-1 gst-27 H41C03.3 his-48 his-58 his-59 his-60 his-65 his-66 hmg-6 hsp-60 K01G5.10 K07D4.2 K08F11.7 K11E4.7
K11E4.9 K11E4.t5 K11E4.t6 K12H4.5 kel-3 kin-35 lea-1 M01F1.8 M04F3.2 mir-4936 mog-4 mrps-14 nduf-9 pas-5 pigq-1 pri-1 R01H5.2 R01H5.t1 R04D3.t2 R04D3.t3 R12E2.18 rpl-3 rpl-35 rpr-1 sec-61.B
sls-2.1 spcs-3 sql-1 T03F7.14 T03F7.8 T05F1.4 T25G3.3 tasp-1 trap-3 W03C9.9 wbp-4 wwp-1 Y17G7B.21 Y22D7AL.10 Y22D7AL.4 Y23H5B.10 Y23H5B.13 Y23H5B.7 Y24D9A.11 Y38F2AR.14 Y38F2AR.16 Y39B6A.43 Y53F4B.48 Y53F4B.58 Y65B4BR.10
Y75B12B.11 Y75B12B.12 Y82E9BR.30 ZK994.7 ZK994.t2

Factor: hrde-1 (Argonaute protein hrde-1)
